Pulmonic regurgitation
Homo sapiens, Human Phenotype Ontology gene annotations

The retrograde (backwards) flow of blood through the pulmonary valve into the right ventricle during diastole.

Identifier: HP:0010444
Synonyms: Pulmonary incompetence; Pulmonary valve insufficiency; Pulmonary valve regurgitation; Puolmonary valve insufficiency
Parent terms: is a Abnormal pulmonary valve physiology

Genes with this phenotype in their diseases (29):
- EFEMP2 (EGF-like fibulin extracellular matrix protein 2): cutis laxa, autosomal recessive, type 1B (OMIM:614437)
- ATP11A (ATPase phospholipid transporting 11A): Idiopathic pulmonary fibrosis (ORPHA:2032, occasional)
- PARN (poly(A)-specific ribonuclease): Idiopathic pulmonary fibrosis (ORPHA:2032, occasional)
- ARSB (arylsulfatase B): mucopolysaccharidosis type 6 (OMIM:253200, 4/28)
- RTEL1 (regulator of telomere elongation helicase 1): Idiopathic pulmonary fibrosis (ORPHA:2032, occasional)
- NEXN (nexilin F-actin binding protein): autosomal recessive dilated cardiomyopathy 2M (OMIM:621261, 1/1)
- TERT (telomerase reverse transcriptase): Idiopathic pulmonary fibrosis (ORPHA:2032, occasional)
- KIF20A (kinesin family member 20A): cardiomyopathy, familial restrictive, 6 (OMIM:619433, 1/2)
- SFTPC (surfactant protein C): Idiopathic pulmonary fibrosis (ORPHA:2032, occasional)
- MUC5B (mucin 5B, oligomeric mucus/gel-forming): Idiopathic pulmonary fibrosis (ORPHA:2032, occasional)
- DPP9 (dipeptidyl peptidase 9): Idiopathic pulmonary fibrosis (ORPHA:2032, occasional)
- GNPTAB (N-acetylglucosamine-1-phosphate transferase subunits alpha and beta): Mucolipidosis type II (ORPHA:576, frequent)
- FOXF1 (forkhead box F1): alveolar capillary dysplasia with misalignment of pulmonary veins (OMIM:265380)
- TERC (telomerase RNA component): Idiopathic pulmonary fibrosis (ORPHA:2032, occasional)
- DNAL1 (dynein axonemal light chain 1): primary ciliary dyskinesia 16 (OMIM:614017)
- DSP (desmoplakin): Idiopathic pulmonary fibrosis (ORPHA:2032, occasional)
- FAM13A (family with sequence similarity 13 member A): Idiopathic pulmonary fibrosis (ORPHA:2032, occasional)
- ADAMTS19 (ADAM metallopeptidase with thrombospondin type 1 motif 19): cardiac valvular dysplasia 2 (OMIM:620067, 2/4)
- INVS (inversin): nephronophthisis 2 (OMIM:602088)
- ADA (adenosine deaminase): T-B-NK- severe combined immunodeficiency due to adenosine deaminase deficiency (ORPHA:277, frequent)
- COL1A2 (collagen type I alpha 2 chain): Cardiac-valvular Ehlers-Danlos syndrome (ORPHA:230851, occasional); osteogenesis imperfecta type 2 (OMIM:166210)
- STN1 (STN1 subunit of CST complex): Idiopathic pulmonary fibrosis (ORPHA:2032, occasional)
- ABCA3 (ATP binding cassette subfamily A member 3): Idiopathic pulmonary fibrosis (ORPHA:2032, occasional)
- SFTPA2 (surfactant protein A2): Idiopathic pulmonary fibrosis (ORPHA:2032, occasional)
- FLNA (filamin A): FLNA-related X-linked myxomatous valvular dysplasia (ORPHA:555877, very frequent); Melnick-Needles syndrome (OMIM:309350, 1/1)
- COL1A1 (collagen type I alpha 1 chain): osteogenesis imperfecta type 2 (OMIM:166210)
- CIROZ (ciliated left-right organizer protein containing ZP-N domains): visceral heterotaxy 14 (OMIM:621080, 1/17)
- LEMD2 (LEM domain nuclear envelope protein 2): Marbach-Rustad progeroid syndrome (OMIM:619322, 1/2)
- SFTPA1 (surfactant protein A1): Idiopathic pulmonary fibrosis (ORPHA:2032, occasional)
